Organism: Homo sapiens
Source: Harmonizome dataset GeneRIF Biological Term Annotations
Set type: biological term
Association: gene-biological term associations from literature-supported statements describing functions of genes
Measurement: association by literature curation

Genes (15):
SPG11 ATP13A2 MAOB ATXN2 PRKN PLA2G6 FBXO7 HOMER1 MTHFR CDKN2A COMT GCH1 ZFYVE26 DBH NKX2-1

Gene list: levodopa
